Organism: Homo sapiens
Source: miEAA, miRPathDB GO Biological process mature

microRNAs (107):
hsa-miR-30a-3p, hsa-miR-196b-5p, hsa-miR-218-5p, hsa-miR-503-5p, hsa-miR-128-3p, hsa-miR-135a-5p, hsa-miR-497-5p, hsa-miR-4524a-5p, hsa-miR-93-5p, hsa-miR-15b-5p, hsa-miR-206, hsa-miR-138-5p, hsa-miR-181a-5p, hsa-miR-6732-5p, hsa-miR-519a-3p, hsa-miR-429, hsa-miR-27a-3p, hsa-let-7c-5p, hsa-miR-200a-3p, hsa-miR-96-5p, hsa-miR-182-5p, hsa-miR-205-5p, hsa-miR-126-3p, hsa-miR-448, hsa-miR-34a-3p,
hsa-miR-130a-3p, hsa-miR-130b-3p, hsa-miR-223-3p, hsa-miR-17-3p, hsa-miR-153-3p, hsa-miR-451a, hsa-miR-221-3p, hsa-miR-125a-5p, hsa-miR-107, hsa-miR-92a-3p, hsa-miR-125b-5p, hsa-miR-145-5p, hsa-miR-625-5p, hsa-miR-21-5p, hsa-miR-142-3p, hsa-miR-16-5p, hsa-miR-99a-5p, hsa-miR-425-5p, hsa-miR-26b-5p, hsa-miR-646, hsa-miR-195-5p, hsa-miR-541-5p, hsa-miR-503-3p, hsa-miR-518c-3p, hsa-miR-132-3p,
hsa-miR-424-5p, hsa-miR-365a-3p, hsa-miR-148a-3p, hsa-miR-892b, hsa-miR-1-3p, hsa-miR-18a-5p, hsa-miR-15a-5p, hsa-miR-101-3p, hsa-miR-452-5p, hsa-miR-185-5p, hsa-miR-155-5p, hsa-miR-186-5p, hsa-miR-141-3p, hsa-miR-9-3p, hsa-miR-124-3p, hsa-miR-203a-3p, hsa-miR-100-5p, hsa-miR-152-3p, hsa-miR-133b, hsa-miR-519c-3p, hsa-miR-4791, hsa-miR-31-5p, hsa-miR-196b-3p, hsa-miR-140-5p, hsa-miR-4524b-5p,
hsa-miR-582-5p, hsa-miR-224-5p, hsa-miR-17-5p, hsa-miR-146a-5p, hsa-miR-214-3p, hsa-let-7a-5p, hsa-miR-135b-5p, hsa-miR-19a-3p, hsa-miR-200b-3p, hsa-miR-9-5p, hsa-miR-22-3p, hsa-miR-6838-5p, hsa-miR-199a-5p, hsa-miR-744-5p, hsa-miR-378a-3p, hsa-miR-29b-3p, hsa-miR-23a-3p, hsa-miR-200c-3p, hsa-miR-139-5p, hsa-miR-144-3p, hsa-miR-199a-3p, hsa-miR-1181, hsa-miR-27b-3p, hsa-miR-34a-5p, hsa-miR-574-3p,
hsa-miR-3927-5p, hsa-miR-34c-5p, hsa-miR-26a-5p, hsa-miR-29a-3p, hsa-miR-101-5p, hsa-miR-103a-3p, hsa-miR-1233-5p

microRNA set: phosphorylation
